node of Ranvier
Homo sapiens, Gene Ontology annotations

An axon part that is a gap in the myelin where voltage-gated sodium channels cluster and saltatory conduction is executed.

Identifier: GO:0033268
Parent terms: is a cellular anatomical structure; part of main axon
Aspect: cellular component
Evidence codes: IDA direct assay; IEA electronic annotation; ISS sequence or structural similarity; TAS traceable author statement

Genes annotated directly (10):
- ANK3 (ankyrin 3): located in, ISS; ISS (part of sensory neuron of dorsal root ganglion)
- KCNQ2 (potassium voltage-gated channel subfamily Q member 2): located in, ISS PMID:16525039
- KCNQ3 (potassium voltage-gated channel subfamily Q member 3): located in, IEA; ISS PMID:16525039
- NFASC (neurofascin): located in, TAS PMID:16652168; ISS
- SCN2A (sodium voltage-gated channel alpha subunit 2): located in, ISS
- SCN2B (sodium voltage-gated channel beta subunit 2): is active in, IEA
- SCN8A (sodium voltage-gated channel alpha subunit 8): located in, ISS
- SCN9A (sodium voltage-gated channel alpha subunit 9): located in, IDA PMID:30795902
- SPOCK1 (SPARC (osteonectin), cwcv and kazal like domains proteoglycan 1): located in, ISS
- SPTBN4 (spectrin beta, non-erythrocytic 4): is active in, IEA | located in, ISS; IEA

Genes annotated directly: located in, ISS; IEA (6):
BIN1, CNTN2, KCNK2, KCNK4, MYOC, SCN1B

Genes annotated directly: located in, IEA (4):
DAG1, DLG1, HAPLN2, SCN1A
